# pimozide

Organism: Homo sapiens
Source: DrugCentral

Targets (33):
- ABCB1 (ATP binding cassette subfamily B member 1): pIC50 5.538; transporter
- ABCC1 (ATP binding cassette subfamily C member 1 (ABCC1 blood group)): pIC50 6; transporter
- ADRA1A (adrenoceptor alpha 1A): pKi 6.704; gpcr
- ADRA2A (adrenoceptor alpha 2A): pKi 5.798; gpcr
- ADRA2B (adrenoceptor alpha 2B): pKi 6.086; gpcr
- ADRA2C (adrenoceptor alpha 2C): pKi 6.424; gpcr
- CACNA1G (calcium voltage-gated channel subunit alpha1 G): pKd 7.4; ion channel
- CACNA1I (calcium voltage-gated channel subunit alpha1 I): blocker; pIC50 7.5; ion channel
- CALM1 (calmodulin 1): pIC50 5.222; cytosolic other
- CALM2 (calmodulin 2): pIC50 5.222; cytosolic other
- CALM3 (calmodulin 3): pIC50 5.222; cytosolic other
- CHRM3 (cholinergic receptor muscarinic 3): pKi 5.709; gpcr
- DRD2 (dopamine receptor D2): antagonist; mechanism of action; pKi 8.862; gpcr
- DRD3 (dopamine receptor D3): antagonist; pKi 9.046; gpcr
- DRD4 (dopamine receptor D4): antagonist; pKi 8.745; gpcr
- GLRA1 (glycine receptor alpha 1): pEC50 5.77; ion channel
- HRH1 (histamine receptor H1): pKi 6.71; gpcr
- HRH4 (histamine receptor H4): pKi 5.7; gpcr
- HTR1A (5-hydroxytryptamine receptor 1A): pKi 6.63; gpcr
- HTR1D (5-hydroxytryptamine receptor 1D): pKi 5.509; gpcr
- HTR2A (5-hydroxytryptamine receptor 2A): antagonist; pKi 7.559; gpcr
- HTR2C (5-hydroxytryptamine receptor 2C): pKi 6.058; gpcr
- HTR6 (5-hydroxytryptamine receptor 6): pKi 7.149; gpcr
- HTR7 (5-hydroxytryptamine receptor 7): pKi 9.301; gpcr
- KCNA10 (potassium voltage-gated channel subfamily A member 10): blocker; pIC50 6.5; ion channel
- KCNH2 (potassium voltage-gated channel subfamily H member 2): pIC50 7.745; ion channel
- KCNK2 (potassium two pore domain channel subfamily K member 2): pIC50 5.75; ion channel
- OPRD1 (opioid receptor delta 1): pIC50 5.42; gpcr
- OPRK1 (opioid receptor kappa 1): pIC50 6; gpcr
- OPRM1 (opioid receptor mu 1): pIC50 6.43; gpcr
- SIGMAR1 (sigma receptor chaperone 1): pKi 6.842; membrane receptor
- SLC22A2 (solute carrier family 22 member 2): pIC50 4.47; transporter
- USP1 (ubiquitin specific peptidase 1): pIC50 5.7; enzyme
